GO term: regulation of reactive oxygen species metabolic process
Species: Mus musculus
Database: Gene Ontology annotations
Description: Any process that modulates the frequency, rate or extent of reactive oxygen species metabolic process.
Identifier: GO:2000377
Synonyms: regulation of reactive oxygen species metabolism; regulation of ROS metabolic process
Parent terms: is a regulation of metabolic process
Regulates: regulates reactive oxygen species metabolic process
Child terms with annotated genes: regulation of hydrogen peroxide metabolic process (18); regulation of superoxide metabolic process (40); regulation of reactive oxygen species biosynthetic process (56); negative regulation of reactive oxygen species metabolic process (53); positive regulation of reactive oxygen species metabolic process (84)
Aspect: biological process
Evidence codes: IBA biological aspect of ancestor; IDA direct assay; IEA electronic annotation; IGI genetic interaction; IMP mutant phenotype; ISO sequence orthology; ISS sequence or structural similarity

Genes annotated directly (22):
- Atg5 (autophagy related 5): acts upstream of or within, IMP (regulates reactive oxygen species metabolic process) PMID:24185898
- Eif6 (eukaryotic translation initiation factor 6): involved in, IMP PMID:26391622
- Ripk1 (receptor (TNFRSF)-interacting serine-threonine kinase 1): acts upstream of or within, IMP PMID:21052097 | involved in, IEA
- Cyp1b1 (cytochrome P450, family 1, subfamily b, polypeptide 1): involved in, IMP PMID:19005183
- Pdk3 (pyruvate dehydrogenase kinase, isoenzyme 3): involved in, ISS; IEA; ISO
- Coq7 (demethyl-Q 7): involved in, IBA; ISO
- Foxm1 (forkhead box M1): involved in, ISO
- Tnf (tumor necrosis factor): acts upstream of or within, IDA PMID:21052097 | involved in, IEA; ISO
- Foxo1 (forkhead box O1): acts upstream of or within, IGI with Foxo3 (occurs in neuroblast (sensu Vertebrata); regulates reactive oxygen species metabolic process) PMID:19896444
- Foxo3 (forkhead box O3): acts upstream of or within, IGI with Foxo1 (occurs in neuroblast (sensu Vertebrata); regulates reactive oxygen species metabolic process) PMID:19896444
- Birc2 (baculoviral IAP repeat-containing 2): acts upstream of or within, IMP PMID:21052097 | involved in, IEA
- Tusc2 (tumor suppressor 2, mitochondrial calcium regulator): acts upstream of or within, IMP (regulates reactive oxygen species metabolic process) PMID:22513871
- Snca (synuclein, alpha): involved in, IMP (occurs in erythrocyte) PMID:25043722
- Map3k7 (mitogen-activated protein kinase kinase kinase 7): acts upstream of or within, IMP PMID:21052097
- Ier3 (immediate early response 3): acts upstream of or within, IDA PMID:19096392
- Prcp (prolylcarboxypeptidase (angiotensinase C)): acts upstream of or within, IMP PMID:21297000
- Aldh2 (aldehyde dehydrogenase 2, mitochondrial): involved in, ISO
- Pid1 (phosphotyrosine interaction domain containing 1): involved in, IMP PMID:21080215; IBA; IEA
- Ngfr (nerve growth factor receptor (TNFR superfamily, member 16)): involved in, ISO
- Ripk3 (receptor-interacting serine-threonine kinase 3): acts upstream of or within, IMP PMID:21052097
- Birc3 (baculoviral IAP repeat-containing 3): involved in, IEA
- Bco2 (beta-carotene oxygenase 2): involved in, IMP PMID:21106934

Genes annotated directly: involved in, IEA; ISO (6):
- Arf4 (ARF GTPase 4)
- Lrrk2 (leucine-rich repeat kinase 2)
- Parl (presenilin associated, rhomboid-like)
- Pink1 (PTEN induced putative kinase 1)
- Prkn (parkin RBR E3 ubiquitin protein ligase)
- Rnf41 (ring finger protein 41)

Further genes annotated to more specific terms (139):
- Abcb7 (ATP-binding cassette, sub-family B member 7)
- Abcd1 (ATP-binding cassette, sub-family D member 1)
- Abcd2 (ATP-binding cassette, sub-family D member 2)
- Acod1 (aconitate decarboxylase 1)
- Acp5 (acid phosphatase 5, tartrate resistant)
- Adcy10 (adenylate cyclase 10)
- Adgrb1 (adhesion G protein-coupled receptor B1)
- Ager (advanced glycosylation end product-specific receptor)
- Agt (angiotensinogen)
- Agtr1a (angiotensin II receptor, type 1a)
- Akt1 (Akt serine/threonine kinase 1)
- Alox12 (arachidonate 12-lipoxygenase)
- Alox5 (arachidonate 5-lipoxygenase)
- App (amyloid beta precursor protein)
- Arg2 (arginase type II)
- Atox1 (antioxidant 1 copper chaperone)
- Atp7a (ATPase, copper transporting, alpha polypeptide)
- Bcr (BCR activator of RhoGEF and GTPase)
- Brca1 (breast cancer 1, early onset)
- Ca3 (carbonic anhydrase 3)
- Cbr1 (carbonyl reductase 1)
- Cbr1b (carbonyl reductase 1B)
- Ccn6 (cellular communication network factor 6)
- Cd177 (CD177 antigen)
- Cd36 (CD36 molecule)
- Cdkn1a (cyclin dependent kinase inhibitor 1A)
- Cflar (CASP8 and FADD-like apoptosis regulator)
- Clcn3 (chloride channel, voltage-sensitive 3)
- Clec7a (C-type lectin domain family 7, member a)
- Coxfa4l2 (cytochrome c oxidase associated subunit FA4L2)
- Crp (C-reactive protein, pentraxin-related)
- Cryab (crystallin, alpha B)
- Ctns (cystinosis, nephropathic)
- Cxcl1 (C-X-C motif chemokine ligand 1)
- Cyba (cytochrome b-245, alpha polypeptide)
- Dcxr (dicarbonyl L-xylulose reductase)
- Dhfr (dihydrofolate reductase)
- Duoxa1 (dual oxidase maturation factor 1)
- Duoxa2 (dual oxidase maturation factor 2)
- Egfr (epidermal growth factor receptor)
- Eif5a (eukaryotic translation initiation factor 5A)
- Elavl1 (ELAV like RNA binding protein 1)
- Esr2 (estrogen receptor 2 (beta))
- F2 (coagulation factor II)
- F2rl1 (F2R like trypsin receptor 1)
- Fas (Fas cell surface death receptor)
- Fbln5 (fibulin 5)
- Fpr2 (formyl peptide receptor 2)
- Fyn (Fyn proto-oncogene, Src family tyrosine kinase)
- G6pd2 (glucose-6-phosphate dehydrogenase 2)
- G6pdx (glucose-6-phosphate dehydrogenase X-linked)
- Gadd45a (growth arrest and DNA-damage-inducible 45 alpha)
- Gch1 (GTP cyclohydrolase 1)
- Gnai2 (G protein subunit alpha i2)
- Gnai3 (G protein subunit alpha i3)
- Grb2 (growth factor receptor bound protein 2)
- Grin1 (glutamate receptor, ionotropic, NMDA1 (zeta 1))
- Gstp1 (glutathione S-transferase, pi 1)
- Hbp1 (high mobility group box transcription factor 1)
- Hdac4 (histone deacetylase 4)
- Hdac6 (histone deacetylase 6)
- Hif1a (hypoxia inducible factor 1, alpha subunit)
- Hk2 (hexokinase 2)
- Hspd1 (heat shock protein 1 (chaperonin))
- Hvcn1 (hydrogen voltage-gated channel 1)
- Il18 (interleukin 18)
- Il4 (interleukin 4)
- Ins1 (insulin I)
- Ins2 (insulin II)
- Insr (insulin receptor)
- Itgam (integrin alpha M)
- Itgb2 (integrin beta 2)
- Itgb2l (integrin beta 2-like)
- Lcn2 (lipocalin 2)
- Lep (leptin)
- Lypd10 (Ly6/PLAUR domain containing 10)
- Lypd11 (Ly6/PLAUR domain containing 11)
- Mapk14 (mitogen-activated protein kinase 14)
- Mapt (microtubule-associated protein tau)
- Mfn2 (mitofusin 2)
- Mmp3 (matrix metallopeptidase 3)
- Mpv17l (Mpv17 transgene, kidney disease mutant-like)
- Mt3 (metallothionein 3)
- Mycn (Mycn proto-oncogene, bHLH transcription factor)
- Ncf2 (neutrophil cytosolic factor 2)
- Ndufc2 (NADH:ubiquinone oxidoreductase subunit C2)
- Nfe2l2 (nuclear factor, erythroid derived 2, like 2)
- Nnt (nicotinamide nucleotide transhydrogenase)
- Nox1 (NADPH oxidase 1)
- Nox4 (NADPH oxidase 4)
- Noxa1 (NADPH oxidase activator 1)
- Nqo2 (N-ribosyldihydronicotinamide quinone reductase 2)
- Ogt (O-linked N-acetylglucosamine (GlcNAc) transferase (UDP-N-acetylglucosamine:polypeptide-N-acetylglucosaminyl transferase))
- Park7 (Parkinson disease (autosomal recessive, early onset) 7)
- Pax2 (paired box 2)
- Pdgfb (platelet derived growth factor subunit B)
- Pdgfrb (platelet derived growth factor receptor, beta polypeptide)
- Pikfyve (phosphoinositide kinase, FYVE type zinc finger containing)
- Plau (plasminogen activator, urokinase)
- Plcg2 (phospholipase C, gamma 2)
- Plin5 (perilipin 5)
- Pon3 (paraoxonase 3)
- Ppara (peroxisome proliferator activated receptor alpha)
- Prdx2 (peroxiredoxin 2)
- Prkcd (protein kinase C, delta)
- Ptgr1 (prostaglandin reductase 1)
- Ptk2b (PTK2 protein tyrosine kinase 2 beta)
- Rab27a (RAB27A, member RAS oncogene family)
- Rhoa (ras homolog family member A)
- Romo1 (reactive oxygen species modulator 1)
- Shc1 (src homology 2 domain-containing transforming protein C1)
- Sirpa (signal-regulatory protein alpha)
- Sirt1 (sirtuin 1)
- Sirt2 (sirtuin 2)
- Sirt3 (sirtuin 3)
- Sirt5 (sirtuin 5)
- Slc25a33 (solute carrier family 25, member 33)
- Slc5a3 (solute carrier family 5 (inositol transporters), member 3)
- Smarca4 (SWI/SNF related, matrix associated, actin dependent regulator of chromatin, subfamily a, member 4)
- Sod1 (superoxide dismutase 1, soluble)
- Sod2 (superoxide dismutase 2, mitochondrial)
- Sphk2 (sphingosine kinase 2)
- Stat3 (signal transducer and activator of transcription 3)
- Syk (spleen tyrosine kinase)
- Tfap2a (transcription factor AP-2, alpha)
- Tgfb1 (transforming growth factor, beta 1)
- Tgfbr2 (transforming growth factor, beta receptor II)
- Thbs1 (thrombospondin 1)
- Tigar (Trp53 induced glycolysis regulatory phosphatase)
- Tlr4 (toll-like receptor 4)
- Tlr6 (toll-like receptor 6)
- Trim30a (tripartite motif-containing 30A)
- Trp53 (transformation related protein 53)
- Tspo (translocator protein)
- Tyrobp (TYRO protein tyrosine kinase binding protein)
- Ucp1 (uncoupling protein 1 (mitochondrial, proton carrier))
- Vdac1 (voltage-dependent anion channel 1)
- Zc3h12a (zinc finger CCCH type containing 12A)
- Zfp13 (zinc finger protein 13)
